# Elevated expression in Barrier epithelial cells (cell type group) (part 1 of 2)

Organism: Homo sapiens
Source: Human Protein Atlas

Genes (1043):
- ABCA12: (cell type enhanced, 249.5 nCPM)
- ABCC11 (ATP binding cassette subfamily C member 11): (cell type enhanced, 218.3 nCPM)
- ABCC5: (cell type enhanced, 547.9 nCPM)
- ABHD12B: (cell type enhanced, 63.7 nCPM)
- ABITRAM: (cell type enhanced, 127.4 nCPM)
- ACER2: (cell type enhanced, 1313.9 nCPM)
- ACKR4: (cell type enhanced, 45.5 nCPM)
- ACOXL (acyl-CoA oxidase like): (cell type enhanced, 316.4 nCPM)
- ACSL5: (cell type enhanced, 449.6 nCPM)
- ACSM1: (group enriched, 432.1 nCPM)
- ACSM6: (cell type enhanced, 188.8 nCPM)
- ACTMAP: (cell type enhanced, 113.7 nCPM)
- ADAMTS3: (cell type enhanced, 325.2 nCPM)
- ADAMTS9: (cell type enhanced, 891.5 nCPM)
- ADAMTSL4: (cell type enhanced, 345.7 nCPM)
- ADGRD1: (cell type enhanced, 393.4 nCPM)
- ADGRF1: (cell type enhanced, 856.5 nCPM)
- ADGRF3: (cell type enhanced, 63.7 nCPM)
- ADGRF4 (adhesion G protein-coupled receptor F4): (cell type enhanced, 124.7 nCPM)
- ADH7: (cell type enhanced, 121.2 nCPM)
- ADIRF: (cell type enhanced, 4551.1 nCPM)
- ADRA1D: (cell type enriched, 47.8 nCPM)
- ADRB2 (adrenoceptor beta 2): (cell type enhanced, 152.7 nCPM)
- AHR: (cell type enhanced, 170.6 nCPM)
- AJAP1: (cell type enhanced, 48.1 nCPM)
- AKR1C2: (cell type enhanced, 919.4 nCPM)
- AKR1C3: (cell type enhanced, 388.5 nCPM)
- ALDH1A2: (cell type enhanced, 1000.6 nCPM)
- ALDH1A3: (cell type enhanced, 467.8 nCPM)
- ALDH3A1 (aldehyde dehydrogenase 3 family member A1): (cell type enhanced, 2180.5 nCPM)
- ALDH8A1: (cell type enhanced, 88.7 nCPM)
- ALG1L2: (cell type enhanced, 38.7 nCPM)
- ALKAL1: (cell type enhanced, 13.3 nCPM)
- ALOX15 (arachidonate 15-lipoxygenase): (group enriched, 106.1 nCPM)
- ALX3: (cell type enhanced, 13.6 nCPM)
- ALX4: (cell type enhanced, 15.9 nCPM)
- AMELX: (cell type enriched, 45.5 nCPM)
- ANAPC10: (cell type enhanced, 34.1 nCPM)
- ANGPT2: (cell type enhanced, 263.8 nCPM)
- ANGPTL5: (cell type enhanced, 29.6 nCPM)
- ANGPTL6: (cell type enhanced, 40.9 nCPM)
- ANGPTL7: (group enriched, 12.0 nCPM)
- ANKRD55: (cell type enhanced, 138.7 nCPM)
- ANKUB1: (cell type enhanced, 595.8 nCPM)
- ANXA8: (cell type enhanced, 63.7 nCPM)
- ANXA8L1: (cell type enriched, 34.1 nCPM)
- AOX1 (aldehyde oxidase 1): (group enriched, 433.6 nCPM)
- AP4S1: (cell type enhanced, 316.1 nCPM)
- APOBEC3A: (cell type enriched, 3390.0 nCPM)
- APOBEC3B: (cell type enhanced, 4.9 nCPM)
- APOL1: (cell type enhanced, 211.1 nCPM)
- AQP1: (cell type enhanced, 247.4 nCPM)
- ARHGAP42: (cell type enhanced, 852.8 nCPM)
- ARHGAP44 (Rho GTPase activating protein 44): (cell type enhanced, 416.6 nCPM)
- ARHGEF39: (group enriched, 54.6 nCPM)
- ARHGEF4: (cell type enhanced, 229.0 nCPM)
- ARHGEF5 (Rho guanine nucleotide exchange factor 5): (cell type enhanced, 13.7 nCPM)
- ARL10: (group enriched, 206.9 nCPM)
- ARL14: (cell type enhanced, 273.6 nCPM)
- ARL4D: (cell type enhanced, 483.2 nCPM)
- ARMCX5: (group enriched, 4.5 nCPM)
- ARTN (artemin): (cell type enhanced, 16.0 nCPM)
- ASB14: (cell type enhanced, 68.2 nCPM)
- ASB16: (cell type enhanced, 29.6 nCPM)
- ASB2: (cell type enhanced, 2.3 nCPM)
- ASCL4: (cell type enhanced, 2.3 nCPM)
- ASPHD1: (cell type enhanced, 113.7 nCPM)
- ASPN: (cell type enhanced, 127.4 nCPM)
- ASTE1: (cell type enhanced, 66.0 nCPM)
- ATP1A4: (cell type enhanced, 57.5 nCPM)
- ATP8B1 (ATPase phospholipid transporting 8B1): (cell type enhanced, 1235.8 nCPM)
- ATXN1L: (cell type enhanced, 109.2 nCPM)
- AUNIP: (group enriched, 47.8 nCPM)
- B3GALT2: (cell type enhanced, 50.0 nCPM)
- B3GALT9 (beta-1,3-galactosyltransferase 9): (cell type enhanced, 29.6 nCPM)
- B4GALNT1: (cell type enhanced, 11.4 nCPM)
- B4GALNT3: (cell type enhanced, 562.0 nCPM)
- BAIAP2L1: (cell type enhanced, 786.5 nCPM)
- BARHL1: (group enriched, 7.0 nCPM)
- BBOX1: (cell type enhanced, 122.8 nCPM)
- BBS2: (cell type enhanced, 286.5 nCPM)
- BCHE: (cell type enhanced, 232.5 nCPM)
- BCL2L12: (cell type enhanced, 102.3 nCPM)
- BCL2L13: (cell type enhanced, 471.4 nCPM)
- BCL6-AS1: (group enriched, 297.9 nCPM)
- BDKRB1 (bradykinin receptor B1): (cell type enhanced, 22.7 nCPM)
- BDNF: (cell type enhanced, 59.1 nCPM)
- BEST1: (group enriched, 998.3 nCPM)
- BHMT: (cell type enhanced, 178.9 nCPM)
- BICDL1: (cell type enhanced, 307.0 nCPM)
- BMAL2: (cell type enhanced, 396.1 nCPM)
- BMP2: (cell type enhanced, 171.0 nCPM)
- BMP3: (cell type enhanced, 40.7 nCPM)
- BMP8A: (group enriched, 93.2 nCPM)
- BNC1: (cell type enhanced, 356.3 nCPM)
- BNC2: (cell type enhanced, 1825.6 nCPM)
- BORCS8: (cell type enhanced, 4.5 nCPM)
- BTBD16: (cell type enhanced, 255.7 nCPM)
- BTBD18: (cell type enhanced, 70.5 nCPM)
- BX004987.1: (cell type enhanced, 2.3 nCPM)
- C17orf78: (cell type enhanced, 6.8 nCPM)
- C1orf116: (cell type enhanced, 379.8 nCPM)
- C1orf167: (cell type enhanced, 66.0 nCPM)
- C1QL3: (cell type enhanced, 9.1 nCPM)
- C1QTNF1: (cell type enhanced, 104.6 nCPM)
- C1R: (cell type enhanced, 45.5 nCPM)
- C20orf202: (cell type enhanced, 3.1 nCPM)
- C3: (cell type enhanced, 1368.4 nCPM)
- C3orf52: (cell type enhanced, 416.3 nCPM)
- C4B (complement C4B (Chido/Rodgers blood group)): (cell type enhanced, 2.3 nCPM)
- C4orf51: (cell type enhanced, 34.1 nCPM)
- CALB2: (cell type enhanced, 54.5 nCPM)
- CALCB: (cell type enhanced, 61.4 nCPM)
- CARD11: (cell type enhanced, 341.7 nCPM)
- CASKIN1: (cell type enhanced, 34.1 nCPM)
- CASP14: (cell type enhanced, 23.8 nCPM)
- CAST: (cell type enhanced, 2239.1 nCPM)
- CAV3: (cell type enhanced, 40.9 nCPM)
- CBLC (Cbl proto-oncogene C): (cell type enhanced, 140.4 nCPM)
- CBLN2: (group enriched, 35.1 nCPM)
- CBS: (group enriched, 4.5 nCPM)
- CC2D2B: (cell type enhanced, 127.4 nCPM)
- CCBE1: (cell type enhanced, 412.7 nCPM)
- CCDC18 (coiled-coil domain containing 18): (cell type enhanced, 434.4 nCPM)
- CCDC39: (group enriched, 222.9 nCPM)
- CCDC80: (cell type enhanced, 636.4 nCPM)
- CCDC85C: (cell type enhanced, 163.7 nCPM)
- CCL7: (cell type enhanced, 8.2 nCPM)
- CCN4: (cell type enhanced, 18.2 nCPM)
- CCNK: (cell type enhanced, 432.1 nCPM)
- CCNYL1: (cell type enhanced, 265.2 nCPM)
- CCR10: (group enriched, 61.4 nCPM)
- CCR8: (group enriched, 2.3 nCPM)
- CCR9: (cell type enhanced, 9.1 nCPM)
- CD160: (cell type enhanced, 29.6 nCPM)
- CD200 (CD200 molecule): (cell type enhanced, 261.5 nCPM)
- CD300LD: (cell type enhanced, 2.3 nCPM)
- CD34 (CD34 molecule): (cell type enhanced, 114.0 nCPM)
- CD96: (cell type enhanced, 299.4 nCPM)
- CDC42EP5: (cell type enhanced, 12.4 nCPM)
- CDCP1: (cell type enhanced, 445.0 nCPM)
- CDH1: (cell type enhanced, 1358.8 nCPM)
- CDH11: (cell type enhanced, 218.3 nCPM)
- CDH23: (cell type enhanced, 229.7 nCPM)
- CDKL5: (cell type enhanced, 329.5 nCPM)
- CDKN2B: (cell type enhanced, 270.2 nCPM)
- CDON: (cell type enhanced, 536.9 nCPM)
- CDSN: (cell type enhanced, 2.3 nCPM)
- CEMIP: (cell type enhanced, 275.2 nCPM)
- CEMP1: (cell type enhanced, 20.5 nCPM)
- CFAP298-TCP10L: (cell type enriched, 2829.0 nCPM)
- CFAP92: (cell type enhanced, 145.5 nCPM)
- CFB: (group enriched, 34.1 nCPM)
- CFI: (cell type enhanced, 20.5 nCPM)
- CHAC1: (group enriched, 125.1 nCPM)
- CHERP (calcium homeostasis endoplasmic reticulum protein): (cell type enhanced, 6.8 nCPM)
- CHPF2: (cell type enhanced, 72.8 nCPM)
- CHRM5: (cell type enhanced, 204.7 nCPM)
- CHRNA2: (group enriched, 22.7 nCPM)
- CHRNE: (cell type enhanced, 88.7 nCPM)
- CIROP: (group enriched, 2.3 nCPM)
- CLCA2: (cell type enhanced, 204.0 nCPM)
- CLDN1: (cell type enhanced, 2742.1 nCPM)
- CLDN15: (cell type enhanced, 127.5 nCPM)
- CLDN16: (group enriched, 194.0 nCPM)
- CLDN20: (cell type enhanced, 25.0 nCPM)
- CLDN4: (cell type enhanced, 3934.8 nCPM)
- CLEC2A: (group enriched, 15.7 nCPM)
- CLEC2B: (cell type enhanced, 335.1 nCPM)
- CLMB: (cell type enhanced, 137.3 nCPM)
- CLOCK: (cell type enhanced, 514.0 nCPM)
- CLU: (cell type enhanced, 11976.2 nCPM)
- COBL: (cell type enhanced, 784.6 nCPM)
- COG8: (cell type enhanced, 52.3 nCPM)
- COL10A1: (cell type enhanced, 152.4 nCPM)
- COL17A1: (cell type enhanced, 738.2 nCPM)
- COL4A5: (cell type enhanced, 539.8 nCPM)
- COL8A1: (cell type enhanced, 973.6 nCPM)
- COPG2: (cell type enhanced, 277.4 nCPM)
- COQ8B: (cell type enhanced, 291.1 nCPM)
- CORO2A: (cell type enhanced, 217.6 nCPM)
- COX20: (cell type enriched, 1571.4 nCPM)
- CPA6: (cell type enhanced, 1177.7 nCPM)
- CPAMD8: (cell type enhanced, 198.5 nCPM)
- CPHXL: (cell type enhanced, 13.6 nCPM)
- CPHXL2 (cytoplasmic polyadenylated homeobox like 2): (cell type enhanced, 13.6 nCPM)
- CREG2: (group enriched, 28.7 nCPM)
- CRHR2: (cell type enhanced, 22.7 nCPM)
- CRLF1: (cell type enhanced, 147.8 nCPM)
- CRMP1: (cell type enhanced, 120.5 nCPM)
- CROT: (cell type enhanced, 181.5 nCPM)
- CRTAC1: (cell type enhanced, 508.8 nCPM)
- CRYBA1: (cell type enhanced, 9.1 nCPM)
- CRYBG2 (crystallin beta-gamma domain containing 2): (group enriched, 114.3 nCPM)
- CSRP2: (cell type enhanced, 1187.0 nCPM)
- CTNS: (cell type enhanced, 104.6 nCPM)
- CTSV: (cell type enhanced, 976.3 nCPM)
- CXADR: (cell type enhanced, 715.9 nCPM)
- CXCL14: (cell type enhanced, 1631.4 nCPM)
- CXCR5: (group enriched, 70.5 nCPM)
- CYB5D1: (cell type enhanced, 11.4 nCPM)
- CYB5R3: (cell type enhanced, 99.3 nCPM)
- CYP1A1: (cell type enhanced, 41.7 nCPM)
- CYP24A1: (cell type enhanced, 35.1 nCPM)
- CYP26C1: (cell type enhanced, 2.3 nCPM)
- CYP27C1 (cytochrome P450 family 27 subfamily C member 1): (cell type enhanced, 19.5 nCPM)
- CYP4F11: (cell type enhanced, 63.5 nCPM)
- CYP4F12: (cell type enhanced, 95.5 nCPM)
- CYP4F22: (cell type enhanced, 37.6 nCPM)
- CYP4F8: (cell type enhanced, 6.1 nCPM)
- CYP4Z1: (cell type enhanced, 34.1 nCPM)
- CYP51A1: (group enriched, 282.0 nCPM)
- DAPK1: (cell type enhanced, 809.7 nCPM)
- DAPL1: (cell type enhanced, 637.6 nCPM)
- DAPP1: (cell type enhanced, 714.3 nCPM)
- DARS2 (aspartyl-tRNA synthetase 2, mitochondrial): (cell type enhanced, 143.3 nCPM)
- DCLRE1C: (cell type enhanced, 154.1 nCPM)
- DDHD2: (cell type enhanced, 218.3 nCPM)
- DDIAS: (cell type enhanced, 29.6 nCPM)
- DDTL: (cell type enhanced, 2.3 nCPM)
- DDX25: (group enriched, 352.5 nCPM)
- DEFB109B: (cell type enhanced, 6.8 nCPM)
- DEFB124 (defensin beta 124): (group enriched, 4.5 nCPM)
- DEFB125: (group enriched, 2.3 nCPM)
- DEFB131B: (cell type enhanced, 11.4 nCPM)
- DENND2C (DENN domain containing 2C): (cell type enhanced, 1318.6 nCPM)
- DEPDC4: (cell type enhanced, 40.9 nCPM)
- DGAT2L6: (cell type enhanced, 9.1 nCPM)
- DGKH: (cell type enhanced, 1355.4 nCPM)
- DHFR2: (cell type enhanced, 45.5 nCPM)
- DHODH: (cell type enhanced, 163.7 nCPM)
- DHRS2: (cell type enriched, 3414.2 nCPM)
- DKK4: (group enriched, 20.0 nCPM)
- DMRTA2: (cell type enhanced, 46.8 nCPM)
- DNAAF19: (cell type enhanced, 18.2 nCPM)
- DNAJB5: (cell type enhanced, 54.6 nCPM)
- DNAJC14: (group enriched, 47.8 nCPM)
- DNHD1: (cell type enhanced, 227.4 nCPM)
- DNMBP: (cell type enhanced, 493.9 nCPM)
- DNMT3L: (group enriched, 20.5 nCPM)
- DONSON: (group enriched, 745.9 nCPM)
- DPH1: (cell type enriched, 825.5 nCPM)
- DPYS: (group enriched, 321.4 nCPM)
- DRC2: (cell type enhanced, 272.9 nCPM)
- DSC2: (cell type enhanced, 1279.1 nCPM)
- DSC3: (cell type enhanced, 841.5 nCPM)
- DSG1: (group enriched, 912.7 nCPM)
- DSG2 (desmoglein 2): (cell type enhanced, 345.5 nCPM)
- DSG3 (desmoglein 3): (group enriched, 2845.1 nCPM)
- DSG4: (cell type enhanced, 2.9 nCPM)
- DSP: (cell type enhanced, 2856.0 nCPM)
- DUSP4: (cell type enhanced, 273.0 nCPM)
- DUSP5: (cell type enhanced, 568.8 nCPM)
- DUSP7: (cell type enhanced, 84.7 nCPM)
- DUXB: (cell type enhanced, 9.1 nCPM)
- E2F7 (E2F transcription factor 7): (cell type enhanced, 58.3 nCPM)
- ECM2: (cell type enhanced, 166.0 nCPM)
- EDAR: (cell type enhanced, 28.0 nCPM)
- EDARADD (EDAR associated via death domain): (cell type enhanced, 112.3 nCPM)
- EDC4 (enhancer of mRNA decapping 4): (cell type enhanced, 13.6 nCPM)
- EDN2: (cell type enhanced, 152.9 nCPM)
- EEF1AKMT3: (group enriched, 27.3 nCPM)
- EFCAB13: (cell type enhanced, 347.9 nCPM)
- EHD4: (cell type enhanced, 435.9 nCPM)
- ELF4: (cell type enhanced, 112.8 nCPM)
- ELOVL2: (group enriched, 293.4 nCPM)
- EME1: (cell type enhanced, 31.8 nCPM)
- EME2: (group enriched, 366.1 nCPM)
- EMILIN3: (cell type enhanced, 56.9 nCPM)
- ENO3: (cell type enhanced, 150.1 nCPM)
- ENO4: (cell type enhanced, 354.8 nCPM)
- ENSG00000249209: (group enriched, 1798.8 nCPM)
- ENSG00000249967: (cell type enhanced, 31.8 nCPM)
- ENSG00000250424: (cell type enhanced, 6.8 nCPM)
- ENSG00000250644: (cell type enhanced, 2.3 nCPM)
- ENSG00000251184: (cell type enhanced, 11.4 nCPM)
- ENSG00000251537: (cell type enhanced, 18.4 nCPM)
- ENSG00000255730: (cell type enhanced, 27.3 nCPM)
- ENSG00000256514: (cell type enhanced, 15.9 nCPM)
- ENSG00000257390: (cell type enhanced, 20.5 nCPM)
- ENSG00000257411: (cell type enhanced, 11.4 nCPM)
- ENSG00000258529: (cell type enhanced, 2.3 nCPM)
- ENSG00000258989: (group enriched, 120.5 nCPM)
- ENSG00000260007: (cell type enhanced, 54.6 nCPM)
- ENSG00000263620: (cell type enriched, 43.2 nCPM)
- ENSG00000267001: (cell type enhanced, 4.5 nCPM)
- ENSG00000267168: (group enriched, 391.2 nCPM)
- ENSG00000267318: (group enriched, 116.0 nCPM)
- ENSG00000268361: (cell type enhanced, 22.7 nCPM)
- ENSG00000270299: (cell type enhanced, 2.3 nCPM)
- ENSG00000271810: (cell type enhanced, 2.3 nCPM)
- ENSG00000272104: (group enriched, 25.0 nCPM)
- ENSG00000274944: (cell type enhanced, 2.3 nCPM)
- ENSG00000280778: (cell type enhanced, 4.5 nCPM)
- ENSG00000282218: (cell type enhanced, 79.6 nCPM)
- ENSG00000282278: (cell type enhanced, 991.5 nCPM)
- ENSG00000283208: (cell type enhanced, 70.5 nCPM)
- ENSG00000283321: (cell type enhanced, 25.7 nCPM)
- ENSG00000283761: (cell type enhanced, 6.8 nCPM)
- ENSG00000283765: (group enriched, 2.3 nCPM)
- ENSG00000283782: (cell type enhanced, 368.4 nCPM)
- ENSG00000284512: (cell type enhanced, 38.7 nCPM)
- ENSG00000285304: (cell type enhanced, 1.3 nCPM)
- ENSG00000285446: (cell type enhanced, 20.5 nCPM)
- ENSG00000285733: (cell type enriched, 61.4 nCPM)
- ENSG00000285827: (group enriched, 6.8 nCPM)
- ENSG00000285982: (group enriched, 211.5 nCPM)
- ENSG00000286143: (cell type enhanced, 6.8 nCPM)
- ENSG00000288671: (group enriched, 13.6 nCPM)
- ENSG00000289694: (cell type enhanced, 13.6 nCPM)
- ENSG00000289697: (cell type enhanced, 4.4 nCPM)
- ENSG00000289700: (cell type enhanced, 61.5 nCPM)
- ENSG00000289724: (cell type enhanced, 6.9 nCPM)
- ENSG00000289768: (group enriched, 34.1 nCPM)
- ENSG00000289809: (cell type enhanced, 378.6 nCPM)
- ENSG00000291239: (group enriched, 13.6 nCPM)
- ENTPD3: (cell type enhanced, 132.8 nCPM)
- ENTPD7: (cell type enhanced, 193.5 nCPM)
- EPHA2: (cell type enhanced, 391.6 nCPM)
- EPHB3: (cell type enhanced, 81.3 nCPM)
- EPPK1: (cell type enhanced, 101.2 nCPM)
- ERAP1: (group enriched, 1557.8 nCPM)
- ERCC1: (cell type enriched, 5321.5 nCPM)
- ERCC6L: (cell type enhanced, 31.8 nCPM)
- ERF: (cell type enhanced, 6.8 nCPM)
- ERI2: (cell type enhanced, 197.9 nCPM)
- ERICH5: (group enriched, 350.1 nCPM)
- ERICH6B (glutamate rich 6B): (cell type enhanced, 25.0 nCPM)
- ERMP1: (cell type enhanced, 486.7 nCPM)
- ERN2: (cell type enhanced, 118.4 nCPM)
- ESR2: (cell type enhanced, 909.7 nCPM)
- ESYT3: (cell type enhanced, 38.7 nCPM)
- EZR: (cell type enhanced, 3071.0 nCPM)
- F11R: (cell type enhanced, 242.2 nCPM)
- F2RL1: (cell type enhanced, 134.6 nCPM)
- F3: (cell type enhanced, 1205.2 nCPM)
- FA2H: (cell type enhanced, 808.3 nCPM)
- FABP4: (group enriched, 1743.6 nCPM)
- FABP5 (fatty acid binding protein 5): (group enriched, 4932.8 nCPM)
- FABP9: (cell type enhanced, 2.0 nCPM)
- FAM110C: (cell type enhanced, 209.6 nCPM)
- FAM153A: (cell type enhanced, 111.4 nCPM)
- FAM185A: (cell type enhanced, 252.4 nCPM)
- FAM217A: (group enriched, 195.6 nCPM)
- FAM227B: (cell type enhanced, 413.9 nCPM)
- FAM237B: (group enriched, 34.1 nCPM)
- FAM240B: (group enriched, 2.3 nCPM)
- FAM90A24: (cell type enriched, 2.3 nCPM)
- FAT1: (cell type enhanced, 462.6 nCPM)
- FAT2: (cell type enhanced, 123.9 nCPM)
- FBP1: (cell type enhanced, 472.4 nCPM)
- FBXW12: (group enriched, 50.0 nCPM)
- FCMR: (cell type enhanced, 91.0 nCPM)
- FDXACB1: (group enriched, 4.5 nCPM)
- FERMT1: (cell type enhanced, 789.1 nCPM)
- FEZ2: (cell type enhanced, 818.7 nCPM)
- FFAR4: (cell type enhanced, 357.0 nCPM)
- FGF23 (fibroblast growth factor 23): (group enriched, 2.3 nCPM)
- FGFBP1: (cell type enhanced, 1337.7 nCPM)
- FGFR3: (cell type enhanced, 148.5 nCPM)
- FLRT2: (cell type enhanced, 968.9 nCPM)
- FMO1: (cell type enhanced, 60.6 nCPM)
- FOSL1: (cell type enhanced, 468.4 nCPM)
- FOXA1 (forkhead box A1): (cell type enhanced, 147.0 nCPM)
- FOXE1: (cell type enhanced, 6.0 nCPM)
- FOXH1: (cell type enhanced, 34.1 nCPM)
- FOXN1: (cell type enhanced, 18.4 nCPM)
- FOXO6: (cell type enhanced, 4.5 nCPM)
- FOXQ1: (cell type enhanced, 273.8 nCPM)
- FREM3: (cell type enhanced, 36.4 nCPM)
- FRMD6 (FERM domain containing 6): (cell type enhanced, 430.5 nCPM)
- FRMD7: (cell type enhanced, 2.3 nCPM)
- FRS3: (cell type enhanced, 116.0 nCPM)
- FSCN2: (cell type enhanced, 6.8 nCPM)
- FSIP1: (cell type enhanced, 666.3 nCPM)
- FSIP2: (cell type enhanced, 166.0 nCPM)
- G6PC3: (cell type enhanced, 204.7 nCPM)
- GABRA6: (group enriched, 27.3 nCPM)
- GALR3: (cell type enhanced, 2.3 nCPM)
- GAN (gigaxonin): (cell type enhanced, 627.0 nCPM)
- GAREM1: (cell type enhanced, 1482.6 nCPM)
- GAS1: (cell type enhanced, 146.7 nCPM)
- GATA3: (cell type enhanced, 464.6 nCPM)
- GCC1: (group enriched, 113.7 nCPM)
- GCLC: (cell type enhanced, 1133.8 nCPM)
- GCM2: (group enriched, 4.5 nCPM)
- GCNT7: (cell type enhanced, 111.4 nCPM)
- GDF15: (cell type enhanced, 2097.1 nCPM)
- GDF6: (cell type enhanced, 4.6 nCPM)
- GDPGP1: (cell type enhanced, 1.6 nCPM)
- GFM1: (cell type enhanced, 313.8 nCPM)
- GFPT2: (cell type enhanced, 914.2 nCPM)
- GFRAL: (cell type enhanced, 4.5 nCPM)
- GGCX: (cell type enhanced, 491.2 nCPM)
- GGPS1: (cell type enhanced, 332.0 nCPM)
- GJA1: (cell type enhanced, 299.3 nCPM)
- GJB3: (group enriched, 146.0 nCPM)
- GJB4: (group enriched, 105.0 nCPM)
- GJD3: (cell type enhanced, 4.5 nCPM)
- GLI3: (cell type enhanced, 315.9 nCPM)
- GNAT2: (cell type enhanced, 47.8 nCPM)
- GPHA2: (cell type enhanced, 88.2 nCPM)
- GPR153: (cell type enhanced, 54.4 nCPM)
- GPR68: (cell type enhanced, 36.4 nCPM)
- GPR82: (cell type enhanced, 29.6 nCPM)
- GPR87: (group enriched, 127.3 nCPM)
- GPRC5A: (cell type enhanced, 2164.8 nCPM)
- GPRC5D (G protein-coupled receptor class C group 5 member D): (cell type enhanced, 100.1 nCPM)
- GPX2: (cell type enhanced, 1058.2 nCPM)
- GRHL3: (group enriched, 304.3 nCPM)
- GRIN2A: (cell type enhanced, 175.1 nCPM)
- GRXCR1 (glutaredoxin and cysteine rich domain containing 1): (group enriched, 11.5 nCPM)
- GSDMC: (group enriched, 2.3 nCPM)
- GSDME: (cell type enhanced, 104.6 nCPM)
- GSTCD: (cell type enhanced, 200.1 nCPM)
- GSTM1: (cell type enhanced, 13.0 nCPM)
- GXYLT2: (cell type enhanced, 189.1 nCPM)
- GYPE: (cell type enhanced, 27.3 nCPM)
- HARBI1: (group enriched, 45.5 nCPM)
- HAS1: (cell type enriched, 270.6 nCPM)
- HAS3: (cell type enhanced, 114.3 nCPM)
- HBEGF: (cell type enhanced, 487.0 nCPM)
- HCAR3: (cell type enhanced, 168.7 nCPM)
- HCRTR1: (cell type enhanced, 38.7 nCPM)
- HEG1: (cell type enhanced, 823.4 nCPM)
- HEPHL1: (cell type enhanced, 45.5 nCPM)
- HES2: (cell type enhanced, 90.7 nCPM)
- HES4: (cell type enhanced, 483.2 nCPM)
- HHIPL1: (cell type enhanced, 14.4 nCPM)
- HMGCS1: (cell type enhanced, 659.1 nCPM)
- HMSD: (cell type enhanced, 38.7 nCPM)
- HOMER1: (cell type enhanced, 934.7 nCPM)
- HOMER3 (homer scaffold protein 3): (cell type enhanced, 10.3 nCPM)
- HOOK2: (cell type enriched, 3431.7 nCPM)
- HOOK3: (cell type enhanced, 553.6 nCPM)
- HOXA13: (cell type enhanced, 44.9 nCPM)
- HOXA6: (cell type enhanced, 1.6 nCPM)
- HOXD13: (cell type enhanced, 8.5 nCPM)
- HPGD: (cell type enhanced, 1575.5 nCPM)
- HRH1: (cell type enhanced, 269.4 nCPM)
- HRNR: (cell type enhanced, 25.0 nCPM)
- HROB: (cell type enhanced, 25.0 nCPM)
- HS3ST1: (cell type enhanced, 544.0 nCPM)
- HS3ST5: (cell type enhanced, 260.7 nCPM)
- HSD17B2: (cell type enhanced, 214.3 nCPM)
- HTR2B: (cell type enhanced, 88.7 nCPM)
- HTR6: (cell type enhanced, 2.3 nCPM)
- IAH1: (group enriched, 370.7 nCPM)
- ICAM5: (cell type enhanced, 15.5 nCPM)
- ID1: (cell type enhanced, 1926.8 nCPM)
- IFNAR2-IL10RB: (cell type enhanced, 4.5 nCPM)
- IFNK: (group enriched, 4.5 nCPM)
- IFNL2: (cell type enhanced, 2.3 nCPM)
- IFNLR1: (cell type enhanced, 113.5 nCPM)
- IKZF2: (cell type enhanced, 531.3 nCPM)
- IL16: (cell type enhanced, 192.2 nCPM)
- IL17REL: (cell type enhanced, 34.1 nCPM)
- IL18: (cell type enhanced, 815.7 nCPM)
- IL18BP: (cell type enhanced, 38.7 nCPM)
- IL1A: (cell type enhanced, 356.5 nCPM)
- IL20: (group enriched, 47.8 nCPM)
- IL24: (group enriched, 31.8 nCPM)
- IL31: (cell type enhanced, 4.5 nCPM)
- IL36G: (group enriched, 324.4 nCPM)
- IL3RA (interleukin 3 receptor subunit alpha): (group enriched, 504.9 nCPM)
- IL4 (interleukin 4): (cell type enhanced, 2.3 nCPM)
- IL5: (cell type enhanced, 43.2 nCPM)
- IL7: (cell type enhanced, 259.3 nCPM)
- INAVA: (cell type enhanced, 96.9 nCPM)
- INO80: (cell type enriched, 3547.7 nCPM)
- INSL6: (cell type enhanced, 186.5 nCPM)
- INSYN2A (inhibitory synaptic factor 2A): (cell type enhanced, 234.2 nCPM)
- IQCC (IQ motif containing C): (cell type enhanced, 22.7 nCPM)
- IRAK2: (cell type enhanced, 464.2 nCPM)
- IRGM: (cell type enhanced, 31.8 nCPM)
- ITGA2: (cell type enhanced, 906.9 nCPM)
- ITGA3: (cell type enhanced, 243.2 nCPM)
- ITGB6: (cell type enhanced, 272.6 nCPM)
- ITLN1: (cell type enriched, 8631.6 nCPM)
- ITPKC: (cell type enhanced, 995.4 nCPM)
- JMJD4: (cell type enhanced, 84.1 nCPM)
- JMJD7-PLA2G4B (JMJD7-PLA2G4B readthrough): (cell type enhanced, 4.5 nCPM)
- JSRP1: (cell type enhanced, 100.1 nCPM)
- KCNA4: (cell type enhanced, 16.1 nCPM)
- KCNC1: (group enriched, 81.9 nCPM)
- KCNG2: (cell type enhanced, 172.8 nCPM)
- KCNJ10: (cell type enhanced, 125.1 nCPM)
- KCNJ11 (potassium inwardly rectifying channel subfamily J member 11): (cell type enriched, 600.4 nCPM)
- KCNJ13: (cell type enhanced, 79.6 nCPM)
- KCNK12: (cell type enhanced, 31.8 nCPM)
- KCNQ1: (group enriched, 2417.4 nCPM)
- KCNRG: (cell type enhanced, 18.2 nCPM)
- KCNS2: (group enriched, 2.3 nCPM)
- KCNT2: (cell type enhanced, 1150.7 nCPM)
- KCP: (cell type enhanced, 86.4 nCPM)
- KCTD13: (group enriched, 270.6 nCPM)
- KCTD8 (potassium channel tetramerization domain containing 8): (cell type enhanced, 706.1 nCPM)
- KDM6B (lysine demethylase 6B): (cell type enhanced, 600.4 nCPM)
- KDR: (group enriched, 191.9 nCPM)
- KHDC1: (cell type enhanced, 72.8 nCPM)
- KIF24: (cell type enhanced, 50.0 nCPM)
- KIRREL2: (cell type enhanced, 27.3 nCPM)
- KLF5: (cell type enhanced, 1697.8 nCPM)
- KNDC1: (cell type enhanced, 77.3 nCPM)
- KRT12: (cell type enriched, 913.1 nCPM)
- KRT17: (cell type enhanced, 1726.6 nCPM)
- KRT20: (cell type enhanced, 37.7 nCPM)
- KRT24: (group enriched, 385.8 nCPM)
- KRT27: (cell type enhanced, 11.8 nCPM)
- KRT3: (group enriched, 1216.9 nCPM)
- KRT5: (group enriched, 6624.3 nCPM)
- KRTAP5-10: (cell type enhanced, 4.1 nCPM)
- LACC1: (group enriched, 18.2 nCPM)
- LAMA4: (cell type enhanced, 1031.2 nCPM)
- LAMB1: (cell type enhanced, 668.3 nCPM)
- LAMB3: (cell type enhanced, 611.5 nCPM)
- LAMB4: (cell type enhanced, 49.3 nCPM)
- LBHD1 (LBH domain containing 1): (cell type enhanced, 79.6 nCPM)
